Relations of Homo sapiens KCNS2 in MSigDB transcription factor motif sets, through Pathway Commons

KCNS2 has its expression controlled by E2F1; E2F4; EGR1; EGR4; HSF1; RB1; REPIN1; SP1; TCF3; TFDP1; TFDP2.